microRNA set: KLRC1
Species: Homo sapiens
Database: miEAA, miRTarBase mature

microRNAs (4):
hsa-miR-148b-3p, hsa-miR-26b-5p, hsa-miR-335-5p, hsa-miR-9-5p
